TMOD1
Homo sapiens, miEAA, miRTarBase mature

microRNAs (4):
hsa-miR-1185-1-3p, hsa-miR-1185-2-3p, hsa-miR-412-3p, hsa-miR-544a
